# cell chemotaxis

Organism: Pseudomonas aeruginosa PAO1
Source: Gene Ontology annotations
Aspect: biological process
Evidence codes: IMP mutant phenotype

The directed movement of a motile cell guided by a specific chemical concentration gradient. Movement may be towards a higher concentration (positive chemotaxis) or towards a lower concentration (negative chemotaxis).

Genes annotated directly (1):
- phoU (phosphate uptake regulatory protein PhoU): involved in, IMP PMID:8083184

Identifier: GO:0060326
Parent terms: is a chemotaxis; is a cell migration; part of cellular response to chemical stimulus
